Organism: Caenorhabditis elegans
Source: WormEnrichr library GO Molecular Function AutoRIF
Set type: genes linked to the term through PubMed papers that mention both

Genes (81):
arf-1 ark-1 arl-8 B0280.11 cdc-42 cdf-1 ced-10 cha-1 daf-16 drn-1 egl-15 egl-19 egl-27 egl-30 eor-1 eor-2 epac-1 evl-20 F15E6.3 F46C5.9 frm-8 gab-1 gap-3 glp-1 goa-1
gpb-1 gpb-2 gpc-1 gpc-2 hgrs-1 igdb-2 ins-1 ins-7 let-23 let-60 lgg-1 lin-1 lin-17 lin-25 lin-26 lin-3 lin-31 lin-35 lin-39 lin-45 lrr-1 max-2 mex-5 mlc-4 mpk-1
pak-1 pry-1 puf-3 puf-5 puf-8 rab-5 rac-2 rba-1 rheb-1 rhi-1 rho-1 rin-1 rme-6 rog-1 rsf-1 rskn-1 sem-5 sli-1 soc-1 sos-1 spv-1 sur-2 sur-5 unc-108 unc-14
unc-18 unc-5 unc-51 unc-6 unc-73 Y54E10BR.2

Gene set: Ras GTPase binding (GO:0017016)
